Organism: Escherichia coli K-12
Source: Gene Ontology annotations
Aspect: biological process
Evidence codes: IMP mutant phenotype

Genes annotated directly (1):
- adk (adenylate kinase): involved in, IMP PMID:166976

Further genes annotated to more specific terms (3):
- adeD
- apt
- purM (phosphoribosylformylglycinamide cyclo-ligase)

GO term: adenine metabolic process
The chemical reactions and pathways involving adenine, 6-aminopurine, one of the five main bases found in nucleic acids and a component of numerous important derivatives of its corresponding ribonucleoside, adenosine.
Identifier: GO:0046083
Synonyms: adenine metabolism
Parent terms: is a purine nucleobase metabolic process
Child terms with annotated genes: adenine catabolic process (1); adenine biosynthetic process (2)
